Relations of Homo sapiens ZFYVE9 in curated interaction databases, through Pathway Commons

ZFYVE9 interacts with ABCF2 (BioGRID) [PMID 35831314]; ACE2 (BioGRID) [PMID 34709727]; ANKFY1 (BioGRID) [PMID 34079125]; ANKLE2 (IntAct/BioGRID) [PMID 15231748]; ANPEP (BioGRID) [PMID 34709727]; ARF6 (BioGRID) [PMID 34079125]; ATG9A (BioGRID) [PMID 34369648]; B3GAT1 (BioGRID) [PMID 34079125]; BAG6 (IntAct/BioGRID/HPRD) [PMID 15231748]; BMP4 (IntAct/BioGRID/HPRD) [PMID 15231748]; CAV1 (BioGRID) [PMID 34079125]; CHD6 (IntAct/BioGRID/HPRD) [PMID 15231748]; CLTC (BioGRID) [PMID 23222715]; CSF1R (IntAct/BioGRID) [PMID 35384245]; CTNNB1 (IntAct/BioGRID/HPRD) [PMID 15231748]; CUL3 (BioGRID) [PMID 35563538]; CXADR (BioGRID) [PMID 34079125]; DAZAP2 (IntAct/BioGRID/HPRD) [PMID 15231748]; DDR2 (IntAct/BioGRID) [PMID 35384245]; DEFA6 (IntAct/BioGRID) [PMID 28514442, 33961781]; DPP4 (BioGRID) [PMID 34709727]; EEA1 (IntAct/BioGRID) [PMID 17693260, 29568061]; EGFR (IntAct/BioGRID) [PMID 35384245]; EGLN3 (BioGRID) [PMID 26972000]; EIF4G1 (IntAct/BioGRID/HPRD) [PMID 15231748].
ZFYVE9 interacts with EPHA4 (IntAct/BioGRID) [PMID 35384245]; EPHA7 (IntAct/BioGRID) [PMID 35384245]; ERBIN (IntAct/BioGRID/HPRD) [PMID 15231748]; ETS2 (IntAct/BioGRID/HPRD) [PMID 15231748]; FGFR1 (IntAct/BioGRID) [PMID 35384245]; FGFR2 (IntAct/BioGRID) [PMID 35384245]; FGFR4 (IntAct/BioGRID) [PMID 35384245]; FHL2 (IntAct/BioGRID/HPRD) [PMID 15231748]; FLOT1 (BioGRID) [PMID 34079125]; FOS (IntAct) [PMID 20195357]; GJA1 (BioGRID) [PMID 34079125]; GJD3 (BioGRID) [PMID 34079125]; HERC2 (BioGRID) [PMID 25476789]; HSF1 (BioGRID) [PMID 36339263]; IFITM1 (BioGRID) [PMID 34709727]; IFITM3 (BioGRID) [PMID 34709727]; JUP (IntAct/BioGRID/HPRD) [PMID 15231748]; KCNJ2 (IntAct) [PMID 32541000]; KCNK3 (IntAct) [PMID 36012204]; KRAS (BioGRID) [PMID 34079125]; LAMP1 (BioGRID) [PMID 34079125]; LAMP2 (BioGRID) [PMID 34079125]; LAMP3 (BioGRID) [PMID 34079125]; LAMTOR1 (BioGRID) [PMID 34079125]; LRP12 (IntAct/HPRD) [PMID 12809483].
ZFYVE9 interacts with MYO6 (IntAct/BioGRID) [PMID 29467281]; NCKIPSD (IntAct/BioGRID) [PMID 28514442, 33961781]; NIT1 (IntAct/BioGRID/HPRD) [PMID 15231748]; NTRK2 (IntAct/BioGRID) [PMID 35384245]; NUP155 (IntAct/BioGRID/HPRD) [PMID 15231748]; OCLN (BioGRID) [PMID 34079125]; PDGFRA (IntAct/BioGRID) [PMID 35384245]; PML (BIND/IntAct/BioGRID/HPRD) [PMID 15356634, 16916642, 18511908]; PPP1CA (IntAct/BioGRID/HPRD) [PMID 15231748, 22321011, 26186194, 27880917, 28514442, 33961781]; PPP1CB (IntAct/BioGRID/HPRD) [PMID 15231748]; PPP1CC (IntAct/BioGRID/HPRD) [PMID 15231748, 24366813, 25416956, 26186194, 27880917, 28514442 and 1 more]; PPP1R3A (BioGRID) [PMID 24366813]; PPP2R1A (IntAct/BioGRID/HPRD) [PMID 15231748]; PTPN23 (BioGRID) [PMID 34761192]; RAB11A (BioGRID) [PMID 34079125]; RAB35 (BioGRID) [PMID 34079125]; RAB4A (BioGRID) [PMID 34079125]; RAB5A (BioGRID) [PMID 34079125]; RAB5C (BioGRID) [PMID 34079125]; RAB7A (BioGRID) [PMID 34432599]; RAB9A (IntAct/BioGRID) [PMID 29568061, 34079125]; RBBP6 (IntAct/BioGRID/HPRD) [PMID 15231748]; RHO (IntAct) [PMID 17693260]; RHOA (BioGRID) [PMID 31871319]; RHOB (BioGRID) [PMID 34079125].
ZFYVE9 interacts with RHOJ (BioGRID) [PMID 31871319]; RHOQ (BioGRID) [PMID 31871319]; RHOT2 (IntAct/BioGRID/HPRD) [PMID 15231748]; RND2 (BioGRID) [PMID 31871319]; RNF11 (IntAct/BioGRID/HPRD) [PMID 15231748, 23222715, 24377927]; RNPEP (IntAct/BioGRID/HPRD) [PMID 15231748]; SCYL2 (IntAct/BioGRID/HPRD) [PMID 15231748]; SLC25A15 (HPRD) [PMID 15231748]; SMAD2 (BIND/IntAct/BioGRID/HPRD) [PMID 9865696, 10615055, 11094085, 15231748, 15356634, 15613484 and 5 more]; SMAD3 (BIND/IntAct/BioGRID/HPRD) [PMID 9865696, 12154125, 15231748, 15356634, 18729074, 25502805 and 6 more]; SPART (IntAct/BioGRID/HPRD) [PMID 15231748]; ST7 (BioGRID) [PMID 12809483]; STAM2 (BioGRID) [PMID 23222715]; STX3 (IntAct) [PMID 17693260]; STX6 (BioGRID) [PMID 34079125]; STX7 (BioGRID) [PMID 34079125]; STYK1 (IntAct/BioGRID) [PMID 35384245]; SUMF2 (IntAct/BioGRID/HPRD) [PMID 15231748]; SUPT5H (IntAct/BioGRID/HPRD) [PMID 15231748]; SVEP1 (IntAct/BioGRID/HPRD) [PMID 15231748]; TENT5A (IntAct/BioGRID/HPRD) [PMID 15231748]; TFRC (BioGRID) [PMID 34709727]; TGFBR1 (HPRD) [PMID 9865696]; TGFBR2 (HPRD) [PMID 9865696, 12717440]; TGOLN2 (IntAct/BioGRID) [PMID 29568061].
ZFYVE9 interacts with TIMM17B (HPRD) [PMID 15231748]; TMPRSS11B (BioGRID) [PMID 34709727]; TSG101 (BioGRID) [PMID 23222715]; UBC (BioGRID) [PMID 23222715]; UBXN11 (IntAct/BioGRID) [PMID 15231748]; VASP (BioGRID) [PMID 34079125]; VIRMA (BioGRID) [PMID 29507755]; ZFYVE16 (BioGRID) [PMID 34761192]; ZMYND8 (IntAct/BioGRID) [PMID 15231748].
ZFYVE9 is in a complex with PML (CORUM) [PMID 15356634]; SMAD2 (CORUM) [PMID 15356634]; SMAD3 (CORUM) [PMID 15356634].